Infective endocarditis
Homo sapiens, Enrichr library Rare Diseases GeneRIF Gene Lists

Set type: genes associated with a disease
Resource: https://www.ncbi.nlm.nih.gov/gene/about-generif

Genes (43):
- FCGR2A (Fc gamma receptor IIa)
- ARHGAP1 (Rho GTPase activating protein 1)
- MARCO (macrophage receptor with collagenous structure)
- LNX2 (ligand of numb-protein X 2)
- ITGA2B (integrin subunit alpha 2b)
- TNNI3 (troponin I3, cardiac type)
- CRP (C-reactive protein)
- F5 (coagulation factor V)
- S100A11 (S100 calcium binding protein A11)
- TNNT2 (troponin T2, cardiac type)
- TLR2 (toll like receptor 2)
- VASP (vasodilator stimulated phosphoprotein)
- PPBP (pro-platelet basic protein)
- TLR6 (toll like receptor 6)
- FGA (fibrinogen alpha chain)
- CXCL8 (C-X-C motif chemokine ligand 8)
- F2 (coagulation factor II, thrombin)
- IL17A (interleukin 17A)
- CASP1 (caspase 1)
- IL10 (interleukin 10)
- LNX1 (ligand of numb-protein X 1)
- ITGAM (integrin subunit alpha M)
- AQP9 (aquaporin 9)
- NPPB (natriuretic peptide B)
- NOD1 (nucleotide binding oligomerization domain containing 1)
- TNF (tumor necrosis factor)
- VWF (von Willebrand factor)
- TGFB1 (transforming growth factor beta 1)
- KRT8 (keratin 8)
- P2RX7 (purinergic receptor P2X 7)
- IL6 (interleukin 6)
- MUC19 (mucin 19, oligomeric (gene/pseudogene))
- NOD2 (nucleotide binding oligomerization domain containing 2)
- TREM1 (triggering receptor expressed on myeloid cells 1)
- GP1BA (glycoprotein Ib platelet subunit alpha)
- FGB (fibrinogen beta chain)
- MMP1 (matrix metallopeptidase 1)
- CHST14 (carbohydrate sulfotransferase 14)
- VIM (vimentin)
- ITGB3 (integrin subunit beta 3)
- APOE (apolipoprotein E)
- PDCD1 (programmed cell death 1)
- IFNG (interferon gamma)
